nucleoside triphosphate diphosphatase activity
Canis lupus familiaris, Gene Ontology annotations

Catalysis of the reaction: a nucleoside triphosphate + H2O = a nucleotide + H+ + diphosphate.

Identifier: GO:0047429
Synonyms: nucleoside-triphosphate diphosphatase activity; nucleoside-triphosphate diphosphohydrolase activity; nucleoside-triphosphate pyrophosphatase activity
Parent terms: is a pyrophosphatase activity
Child terms with annotated genes: dUTP diphosphatase activity (1); 8-oxo-7,8-dihydroguanosine triphosphate pyrophosphatase activity (2); dATP diphosphatase activity (1); 8-oxo-7,8-dihydrodeoxyguanosine triphosphate pyrophosphatase activity (2); dITP diphosphatase activity (2); ITP diphosphatase activity (2); XTP diphosphatase activity (2); dCTP diphosphatase activity (3); 2-hydroxy-ATP hydrolase activity (1); 2-hydroxy-dATP hydrolase activity (1)
Aspect: molecular function
Evidence codes: IBA biological aspect of ancestor; IEA electronic annotation

Genes annotated directly (2):
- ASMTL (acetylserotonin O-methyltransferase like): enables, IEA; IBA
- ENPP3 (ectonucleotide pyrophosphatase/phosphodiesterase 3): enables, IEA; IBA

Genes annotated directly: enables, IEA (7):
A0A8I3MSK5, DHX9, NUDT15, ITPA, DCTPP1, ENPP1, A0A8I3RXP1

Further genes annotated to more specific terms (3):
NUDT1, DUT, A0A8I3PG32
